# TBX2 (T-box transcription factor 2)

Organism: Homo sapiens
Source: ChEA3 tissue library, liver
Content: genes co-expressed with the factor in samples of this tissue

Co-expressed genes (300):
FOXL1, PIANP, FOXD1, CORO2B, FOXF1, RGMB, TRHDE, ANO4, NTM, LPAR1, TPM2, NALF1, CHN1, CAMK1G, EMILIN1, GREM1, PPM1AP1, TMEM35A, TWIST2, TIMP2, SMIM43, MAP1A, PCDHGC3, CHRM2, GALNT5,
SYT11, CLIP3, GLI2, ZNF469, DKK3, LTBP2, PAMR1, CSDC2, CTHRC1, LOXL1, UCHL1, RP11-404P21.8, TAGLN3, HOXB5, SMAD3, TAGLN, COL1A1, GLT8D2, CEND1, ACTG2, LTBP1, CD44, BDKRB2, AK5, LRRC17,
PXDN, EPHB2, WNT5B, NES, MARCHF4, TSHZ3, PLPPR4, MDGA1, LZTS1, PCDHGA12, FRMD6, SOCS5, COL6A1, ITGA2, LGALS1, SHANK1, PEA15, PALLD, ADAM19, MYL9, SFRP1, APCDD1L, TBX5, FMN2, HIC1,
GJA3, CBARP, CACNG7, EDIL3, EFEMP2, BDKRB1, ADGRA2, SYNC, MYLK, DNAI3, AC008522.1, SEPTIN11, PCDHGB5, PDE5A, COL12A1, PARVA, FMN1, VASN, C14orf132, FAP, F2RL2, PCDHGA11, GPSM1, TUBA1A, SCARF2,
SH3PXD2A, TRPA1, GAS6, TWSG1, SHC3, FGF5, PCDH18, RTN4, C11orf87, TRBV5-8, PRSS12, KCNK2, DIRAS1, DDR2, NFIX, CDKN1A, ALDH1L2, FAM131B, ITGB1, SSC5D, FHOD1, ARHGEF17, ATP6V0CP3, UACA, NPPC,
SIX1, ABCC1, MICAL2, LRRN4CL, TRIM62, WLS, INA, PRDM8, SCARA3, AL022397.1, F2R, FGF2, PHLDB1, ADAMTS14, SEMA7A, TMEM158, ANGPTL2, SLC20A1, CSPG4, FZD6, CKAP4, MRGPRF, NID2, COL16A1, ADAMTSL1,
RGS20, COL5A2, GPR176, MTCL3, ARMC9, HSPB6, MAMDC2, VEGFC, LAYN, CALU, KIRREL1, PCDHGB3, SGIP1, RP11-64K10.1, TMTC1, LOXL2, GDF5, CDH13, AC006987.4, SYDE1, EYA4, EHD2, TNFRSF11B, PCDHGB7, DZIP1,
KITLG, TCEAL7, PCDHGA4, PRKCA, PGM5P4, RAI14, TNFRSF19, RPL7AP28, NRP1, ANXA5, SLC6A15, PAPPA, CNTNAP1, ADGRB2, NAV1, HRH1, GAL3ST4, BDNF, CNIH2, IL11, SKI, PCDHGC5, FAIM2, POPDC1, H1-9P,
VAT1L, MMP14, RP11-579D7.8, SVIL, TENM4, LCE2A, REEP2, PCDHGA7, FJX1, COL1A2, SV2A, CPT1C, CAVIN1, HOXB6, RP11-178C3.8, PIP5K1C, MAP4, RNF112, THY1, TMEM237, PKD2, CAVIN3, PDLIM4, ARHGAP23, ZEB1,
GLIS1, FZD7, P3H3, KIAA0408, SIX4, NCS1, AXL, SGCB, RP11-598D12.4, FSTL1, CLUHP10, RRAD, TPBG, RP11-466G12.2, CD248, SH3RF3, EPB41L2, PDE1C, ACTR3P2, INSYN2B, TRAM2, IGFBP6, TNC, NACAD, UBTD1,
VIM, NUDT11, CAVIN4, RP11-989E6.13, COL6A3, AFAP1, LRIG1, CDK15, SNCB, ACTN1, NRK, GLI1, FRMD4A, CLIP2, DCBLD2, PCOLCE, MXRA8, SACS, TMEM130, TRBV12-4, UQCRFS1P2, SCN9A, GPX8, TPM4, NIPAL3,
CLIC4, GNA12, CHPF2, NXPE3, FZD2, MYLKP1, ADAMTS12, EVA1B, TCF21, HMGA1P1, KRTAP1-5, NLGN2, CACNA2D1, SLC39A13, KANK2, TMEM240, KIAA1755, CLEC11A, CCDC85B, HBEGF, GS1-184P14.2, ARHGAP22, HMGN2P3, C8orf48, DSEL
